# GO0016493 c c chemokine receptor activity

Organism: Homo sapiens
Source: miEAA, miRWalk GO mature

microRNAs (6):
hsa-miR-744-3p, hsa-miR-26b-5p, hsa-miR-155-5p, hsa-miR-21-5p, hsa-miR-146a-5p, hsa-miR-335-5p
